abnormal erythroblast number
Mus musculus (genes given as human orthologs), Harmonizome dataset MPO Gene-Phenotype Associations

altered number of the nucleated precursor of erythrocytes (Mammalian Phenotype Ontology, MP_0011177)

Link: http://www.informatics.jax.org/searches/Phat.cgi?id=MP:0011177
Set type: phenotype
Association: gene-phenotype associations from phenotyping studies of knockout mice
Measurement: association by various assays depending on phenotype

Genes (19):
- ANK1 (ankyrin 1)
- UNC93B1 (unc-93B1 regulator of TLR signaling)
- TTC7A (tetratricopeptide repeat domain 7A)
- CBFB (core-binding factor subunit beta)
- FGFRL1 (fibroblast growth factor receptor like 1)
- SPTA1 (spectrin alpha, erythrocytic 1)
- FBXO7 (F-box protein 7)
- DCC (DCC netrin 1 receptor)
- PDGFB (platelet derived growth factor subunit B)
- PKLR (pyruvate kinase L/R)
- KLF1 (KLF transcription factor 1)
- LCN2 (lipocalin 2)
- BRD1 (bromodomain containing 1)
- KIT (KIT proto-oncogene, receptor tyrosine kinase)
- CD59 (CD59 molecule (CD59 blood group))
- CHRNA7 (cholinergic receptor nicotinic alpha 7 subunit)
- DIAPH3 (diaphanous related formin 3)
- CHRNB2 (cholinergic receptor nicotinic beta 2 subunit)
- BNIP3L (BCL2 interacting protein 3 like)
